Organism: Homo sapiens
Source: DGIdb

Targets (5):
- PIK3CA (phosphatidylinositol-4,5-bisphosphate 3-kinase catalytic subunit alpha): inhibitor; GuideToPharmacology, JAX-CKB
- PIK3CB (phosphatidylinositol-4,5-bisphosphate 3-kinase catalytic subunit beta): inhibitor; GuideToPharmacology
- PIK3CD (phosphatidylinositol-4,5-bisphosphate 3-kinase catalytic subunit delta): inhibitor; ChEMBL, GuideToPharmacology, TTD
- PIK3CG (phosphatidylinositol-4,5-bisphosphate 3-kinase catalytic subunit gamma): inhibitor; GuideToPharmacology
- PTEN (phosphatase and tensin homolog): JAX-CKB

Compound: ACALISIB
